Organism: Homo sapiens
Source: Enrichr library Rummagene signatures
Set type: gene sets mined from supplementary tables of open-access papers
Resource: https://rummagene.com/

Labelled up (19):
ABCA2, ACTN1, AUTS2, AXL, BCR, DMPK, FMNL3, FN1, GDF15, GDNF, GLI3, LPAR1, MAP4K4, MINK1, MYH9, PLXNA4, PPARA, SLC44A2, TCIRG1

Gene set: PMC9538974-JCB 202111137 TableS3.xlsx-AD16 EX527 Up Genes GO BP-Unnamed 71
Study: PMC9538974
